ossifying fibroma
Mus musculus, Rat Genome Database disease ontology annotations

A bone benign neoplasm that is located in the mouth and results in an overgrowth of gingival tissue due to irritation or trauma.

Identifier: DOID:180
Synonyms: fibro-osteoma; OSSIFYING FIBROMA OF THE JAW; Ossifying Fibromas
Parent terms: is a fibroma; is a bone benign neoplasm; is a Bone Tissue Neoplasms
Evidence codes: IAGP association of genotype and phenotype; ISO sequence orthology

Genes annotated directly (2):
- Cdc73 (cell division cycle 73, Paf1/RNA polymerase II complex component): ISO from ClinVar
- Men1 (multiple endocrine neoplasia 1): IAGP from MouseDO
